Shortness of breath
Homo sapiens, Enrichr library PheWeb 2019

Set type: genes mapped to variants associated with a trait
Resource: http://pheweb.sph.umich.edu/

Genes (23):
ARB2A, CARD18, CDH8, CSMD1, EFCAB8, ERV3-1, EYA1, IL21R, KSR2, LINC02898, LRRC4, MCTP1, NAPB, PTPRT, PXDNL, RFC5, RHOU, SGCG, SND1, STXBP5, SUCLG2, TMEM178B, ZNF385D
